GO term: immunoglobulin receptor binding
Species: Gallus gallus
Database: Gene Ontology annotations
Description: Binding to one or more specific sites on an immunoglobulin receptor molecule.
Identifier: GO:0034987
Parent terms: is a signaling receptor binding
Child terms with annotated genes: Fc-gamma receptor I complex binding (1)
Aspect: molecular function
Evidence codes: IBA biological aspect of ancestor; IEA electronic annotation; IMP mutant phenotype

Genes annotated directly (4):
- A0A8V0XEJ5: enables, IBA
- A0A8V0XEJ0: enables, IBA
- P01875: enables, IBA
- JCHAIN (joining chain of multimeric IgA and IgM): contributes to, IMP PMID:17237408; IBA; IEA

Genes annotated directly: enables, IEA (4):
- ADAM8 (ADAM metallopeptidase domain 8)
- ADAMDEC1 (ADAM like decysin 1)
- FES (FES proto-oncogene, tyrosine kinase)
- FGR (FGR proto-oncogene, Src family tyrosine kinase)
